Organism: Homo sapiens
Source: Harmonizome dataset CTD Gene-Disease Associations
Set type: disease
Association: gene-disease associations by manual literature curation
Measurement: association by literature curation

Genes (480):
GABRB3, LMX1B, ADORA2A, CYP3A4, SLC22A2, PRL, DRD2, KCNH2, CYP2D6, ABCB1, CYP2C19, FOS, BDNF, CASP3, SLC6A4, CAT, HTR2A, HTR2C, CYP1A2, EGR1, MAPK1, BCL2, TNF, MAPK3, TH,
BAX, NR3C1, HTR1A, DRD1, NUPR1, IL6, ARC, PENK, HMGCS1, SLC6A3, MAPK8, GSK3B, SOD1, LHB, POMC, SLC2A3, CYP3A5, TAGLN, GDPD3, CYP2C9, CREB1, VEGFA, JUN, FNDC4, FABP1,
ASNS, INHBE, AKT1, INS, GABRA1, DRD3, NOS2, CTNNB1, DEPP1, GABRG2, CRH, FAS, DBH, RELA, NTRK2, LSS, SERPINA3, GFAP, WIPI1, NPY, FOSB, MAOA, NFKB1, DDIT3, NR0B2,
FSHB, CYCS, CYP2B6, CASP7, IL1A, GAD1, PER1, SREBF1, CXCL8, DUSP1, AP1S1, OPRM1, IFNG, SLC18A2, CYP2C8, GNAI2, BCL2L1, AVP, ASAH1, IL10, GSTP1, HOMER1, CALR, RGS2, IL2,
MAOB, ATF3, TRH, MAPK14, HSD11B2, PTGS2, HPN, SCD, TP53, NOS1, FCGR2B, CASP9, CDKN1A, COMT, GAL, MBP, IL4, GAD2, KCNJ3, LEP, ADORA1, GDNF, JUNB, CYP2E1, PER2,
EDN1, GAP43, MMP9, SOD2, DUSP8, PARP1, NR4A1, TGFB1, APP, CCL2, CDK5, INHA, MTOR, SLC22A1, RGS4, IL1B, GRIN2B, CNR1, PHYH, GABRB2, CAMK4, GRIA1, HSPA8, KCNJ5, CYP11A1,
GJA1, CCND1, ALB, CASP8, VCAM1, CYP2A6, CAMK2A, PDYN, CYP1A1, ATP6V1B2, MYH7, STAR, NR1I2, ADRB1, VLDLR, CRY1, ABCG2, SLC22A5, FASN, SERPINI1, PF4, HDAC1, CXCL10, CCND3, CYP1B1,
EFNB3, ITPR1, HRH1, MSMO1, MAP1A, DCAF8, GRIN2A, NGF, MAP2K1, MPO, CDKN1B, IGF1, ACP5, HTR1B, HIGD1A, UBC, SLC1A3, ABCB11, FKBP5, CTSL, BAD, G6PD, HSPA5, MAP2, GPT,
EGR2, NPPA, PLCB1, FGF2, HDAC2, FASLG, EGFR, TFRC, IGF1R, MCL1, GRM1, GRIK2, CTSD, DRD4, PPP1R1B, TPH2, HSP90AA1, ADIPOQ, NR1D1, ODC1, ATP2A2, TGFBR1, CALM1, PRKCE, CDK4,
GRIA2, NFE2L2, STAT3, LPL, TAC1, NR3C2, BBC3, KCNJ6, BIRC5, GH1, OPRK1, RRM2, CCL3, CKB, MUCL1, BHLHE40, SREBF2, TEX261, GABRA3, SLC7A8, SLC2A4, CRP, CHRNA3, ADIPOR2, YWHAE,
MKI67, BAK1, GABRA4, TCN2, AGT, EIF4EBP1, ATP5F1D, EFNB1, COX7C, WNT5A, FN1, UGT2B17, EIF2S1, SNCA, ATP5PD, ADCY7, NFE2L1, ARHGAP45, CCL11, SLC6A2, OPRD1, POU5F1, PLAT, SYP, XBP1,
NOS3, PPP3CA, UGT1A1, MMP2, PRLR, OXT, BICD2, ST13, GDF10, CTSB, HMGCS2, PGD, NR4A2, ATF4, SOX11, CTSK, ACHE, TRHR, ACTB, GSK3A, PGR, IFIT1, CCL5, CD44, SLC3A2,
STIP1, RELB, PPARGC1A, ALDH1A1, ARPC4, CHRNA5, FOSL1, STAT2, OLFM4, GPAT3, ADRB3, COX5A, HMBS, TGFBR2, HPCAL4, DNAJC5, GOT2, CCT2, SLC20A1, GPNMB, HSPB1, PLA2G4A, GPR83, GALC, POR,
LDHB, PRKCB, STMN1, REN, IFITM1, SIGMAR1, PHGDH, PRTN3, MACROH2A1, GRN, EEF1A1, ITIH5, PPL, PA2G4, PPAN, HMOX1, CDC42, ERN1, SH3GL1, BID, RAC1, LTF, HSPD1, RASGRF1, MYC,
SLC7A5, ACACA, APOB, CCNA2, ATP5F1B, DCLK1, LDLR, SLC17A6, BCL2L11, PIM1, NPVF, PCBP3, ID1, TXN, CALB1, ADORA2B, IRX3, PHB1, RPS6KA3, TNC, MRPS18B, ATP1A1, CSF2RA, GRIN3B, TMPRSS4,
CCNB1, IGFBP2, CSNK2A1, TUBB2A, COL1A1, SLC2A1, BMAL1, SLC6A6, ABCC2, TEK, GPX3, NEFH, CCN2, HSPA1B, CGA, KLF4, SLC1A2, HMGB2, RB1, SLC30A9, CPN1, HEXA, TRIM63, MAP2K7, APOA4,
IL5, TOP2A, SERPINB1, KISS1, PNPLA2, ABCC3, DPF1, ARTN, SIAH1, SGK1, ACACB, DDR2, TARS1, COX7B, RUNX1T1, MMP13, GSR, CSF1R, ABCC1, GPX1, FLOT1, COX6C, MYL1, DBP, AMY1A,
CDK1, FLNB, POMGNT1, PKNOX2, LEF1, SERPINE1, CHGA, MBD1, FKBP1B, SLC12A3, INSR, INHBA, RHOB, ID2, GCH1, DDX21, FGFR1, PIGC, SLC16A1, PPM1B, ETFDH, MTHFD2, CYP19A1, QARS, ISLR,
AMY2A, DDX27, GLS2, RBL2, EFHD1, STAT5A, SFPQ, SQLE, GBP1, SLC13A2, EVI2A, PPP3R1, HPCAL1, SQSTM1, ADA, FKBP4, PDK4, VASH1, NOP53, LOX, IGFBP5, CAMKK2, CLIC1, FBLN2, PPARG,
S100A9, HSPA1A, ACTG1, NFKB2, HDC

Set: Sleep Initiation and Maintenance Disorders
Link: http://ctdbase.org/detail.go?type=disease&acc=MESH:D007319
